# Genistein

Organism: Homo sapiens
Source: Harmonizome dataset HMDB Metabolites of Enzymes
Set type: metabolite
Association: protein-metabolite associations by manual literature curation
Measurement: association by literature curation

7-Hydroxyisoflavone with additional hydroxy groups at positions 5 and 4'. It is a phytoestrogenic isoflavone with antioxidant properties. (Chemical Entities of Biological Interest Ontology, CHEBI_28088)

Genes (10):
TOP2A, ESR1, ESR2, PTK2B, ABCC1, DHRS4, ABCG2, NCOA1, CYP1A2, ABCB1

Link: http://www.hmdb.ca/metabolites/HMDB03217
